Organism: Mus musculus
Source: Mouse Genome Informatics, Mammalian Phenotype annotations of single-gene genotypes

Genes whose perturbation gives this phenotype (6):
- Crb2 (crumbs family member 2): Crb2<tm1Vlcg>/Crb2<tm1Vlcg> PMID:22072575
- Eomes (eomesodermin): Eomes<tm1Apr>/Eomes<tm1Apr> PMID:10716450
- Foxh1 (forkhead box H1): Foxh1<tm1Jlw>/Foxh1<tm1Jlw> PMID:11358869
- Map4k4 (mitogen-activated protein kinase kinase kinase kinase 4): Map4k4<tm1Eys>/Map4k4<tm1Eys> PMID:11290295
- Mixl1 (Mix paired-like homeobox): Mixl1<tm1Robb>/Mixl1<tm1Robb> PMID:12117810; Mixl1<tm1.1Robb>/Mixl1<tm1.1Robb> PMID:12117810
- Zic3 (zinc finger protein of the cerebellum 3): Zic3<tm1Bca>/Zic3<tm1Bca> PMID:16397896; Zic3<tm1Bca>/Y PMID:16397896

Phenotype: abnormal anterior primitive streak morphology
any structural anomaly of the anterior region of the vertebrate primitive streak which gives rise to the axial and paraxial mesoderm, the definitive endoderm, the primitive groove, and the primitive node
Identifier: MP:0012739
Parent terms: is a abnormal primitive streak morphology
